Organism: Schizosaccharomyces pombe
Source: Gene Ontology annotations
Aspect: molecular function
Evidence codes: EXP inferred from experiment; IBA biological aspect of ancestor; IDA direct assay; IEA electronic annotation; ISM sequence model; ISS sequence or structural similarity; NAS non-traceable author statement

Genes annotated directly (17):
- vps8 (WD repeat-containing protein Vps8): enables, NAS
- fep1 (Fe-sensing transcription factor Fep1): enables, IDA PMID:37923140; IEA
- rst2 (DNA-binding transcription factor, glucose starvation sensing, Rst2): enables, IDA PMID:10982411
- hnt3 (aprataxin-like protein): enables, IDA PMID:21984210; IDA PMID:26007660
- rnf13 (RING finger protein): enables, ISM
- suc1 (cyclin-dependent protein kinase regulatory subunit Suc1): enables, IDA PMID:7479758; IDA PMID:7889931
- zng1 (nucleotide-binding domain-containing protein CobW/HypB/UreG): enables, IBA
- ecl1 (extender of chronological lifespan protein Ecl1): enables, EXP PMID:28160081
- sst2 (AMSH-like ubiquitin-specific protease): enables, IDA PMID:26368668
- loz1 (zf-C2H2 type transcription factor): enables, IDA PMID:39865413
- ess1 (protein ess1): enables, IBA
- dcr1 (dicer): enables, IDA PMID:21847092
- caf1 (CCR4-NOT core DEDD family RNase subunit Caf1): enables, EXP PMID:19307292
- fmn1 (riboflavin kinase Fmn1): enables, IDA PMID:12595258
- lap2 (aminopeptidase Lap2): enables, IEA; ISS
- scm3 (CENP-A histone chaperone Scm3): enables, IDA PMID:38084929
- mis18 (kinetochore protein Mis18): enables, IDA PMID:26921242

Genes annotated directly: enables, IEA (135):
- ada2 (SAGA complex subunit Ada2)
- adh1 (alcohol dehydrogenase Adh1)
- air1
- ala1 (alanine--tRNA (Ala) ligase Ala1)
- ams2 (GATA-type transcription factor Ams2)
- apc11 (anaphase-promoting complex ubiquitin -protein ligase E3 subunit Apc11)
- ape2 (aminopeptidase Ape2)
- ape4 (aspartyl metalloaminopeptidase Ape4)
- apn2 (DNA-(apurinic or apyrimidinic site) lyase APN2)
- bop1 (ubiquitin-protein ligase E3)
- bpb1
- bud20
- byr3
- cdc20 (DNA polymerase epsilon catalytic subunit Cdc20)
- cdd1 (cytidine deaminase Ccd1)
- cha4 (transcription factor Cha4)
- clr4 (histone lysine H3-K9 methyltransferase (Suv39) Clr4)
- coq4 (ubiquinone biosynthesis protein Coq4)
- dal81 (transcription factor)
- dbl4 (ubiquitin-protein ligase)
- dcd1 (deoxycytidylate deaminase)
- dea2 (adenine deaminase Dea2)
- dfp1 (Hsk1-Dfp1 kinase complex regulatory subunit Dfp1)
- doa10 (ubiquitin ligase Doa10)
- dsc1 (ubiquitin-protein ligase E3)
- ecm14 (carboxypeptidase)
- epr1 (ATPase co-chaperone protein)
- fil1 (zf-GATA type transcription factor)
- fmd2 (glutathione-dependent formaldehyde dehydrogenase)
- gaf1 (DNA-binding transcription factor, nutrient sensing, zf-GATA-type Gaf1)
- gal7 (galactose-1-phosphate uridylyltransferase Gal7)
- grt1 (transcription factor Grt1)
- gsf1 (protein gsf1)
- hpz1
- hpz2
- hrd1 (synviolin family ubiquitin-protein ligase Hrd1)
- itt1 (ubiquitin-protein ligase E3)
- klf1 (DNA-binding transcription factor, zf-fungal binuclear cluster type Klf1)
- mca1 (transcription factor)
- mde1 (5'-methylthioribulose-1-phosphate dehydratase)
- met26 (homocysteine methyltransferase Met26)
- meu34 (ubiquitin-protein ligase E3 Meu34)
- mlo2 (ubiquitin protein ligase E3 component mlo2)
- moc3 (DNA-binding transcription factor Moc3)
- mpe1 (RBBP6 family ubiquitin-protein ligase E3)
- mpi1 (mannose-6-phosphate isomerase)
- mse1 (glutamyl--tRNA (Glu) ligase Mse1)
- mug30 (ubiquitin-protein ligase E3)
- nbr1 (protein Nbr1)
- nce103 (carbonate dehydratase)
- nse2 (Smc5-6 complex non-SMC SUMO ligase subunit Nse2)
- ntu1 (regulatory protein ntu1)
- ntu2 (membrane-tethered transcription factor)
- pas4 (peroxin pas4)
- pex12 (ubiquitin-protein ligase E3)
- pho7 (transcription factor Pho1)
- pli1 (SUMO E3 ligase Pli1)
- prt1 (transcription factor)
- rad8 (ATP-dependent chromatin remodeller/ubiquitin-protein ligase E3 Rad8)
- rbx1 (SCF ubiquitin ligase complex subunit Rbx1)
- rei1 (ribosome biogenesis protein)
- rpa12 (DNA-directed RNA polymerase I core subunit Rpa12)
- rpb9 (DNA-directed RNA polymerase II core subunit Rpb9)
- rpc10 (DNA-directed RNA polymerase subunit Rpc10)
- rpc11 (DNA-directed RNA polymerase III core subunit Rpc11)
- rqt4 (transcription coactivator Rqt4)
- rsm1
- sap61 (U2 snRNP-associated protein sap61)
- sap62 (U2 snRNP-associated protein Sap62)
- sec2302 (COPII cargo receptor subunit Sec23b)
- sec231 (COPII cargo receptor subunit Sec23a)
- sfh1 (RSC complex subunit Sfh1)
- sgf11 (SAGA complex deubiquitinating submodule subunit Sgf11)
- snu23 (U4/U6-U5 snRNP complex subunit Snu23)
- spo6 (Spo4-Spo6 kinase complex regulatory subunit Spo6)
- SPOM_SPAC11D3.11C (Zn(II)2Cys6 transcription factor domain-containing protein)
- SPOM_SPAC11D3.17 (DNA-binding transcription factor, zf-fungal binuclear cluster type)
- SPOM_SPAC1327.01C (transcription factor)
- SPOM_SPAC16E8.13 (ubiquitin-protein ligase E3)
- SPOM_SPAC1F7.11C (transcription factor)
- SPOM_SPAC25B8.11 (transcription factor)
- SPOM_SPAC2F3.16 (ubiquitin-protein ligase E3)
- SPOM_SPAC2H10.01 (transcription factor)
- SPOM_SPAC3C7.04 (transcription factor)
- SPOM_SPAC3H8.08C (transcription factor)
- SPOM_SPAC57A7.07C (homocysteine methyltransferase)
- SPOM_SPAC683.02C
- SPOM_SPBC1271.05C
- SPOM_SPBC1348.12 (DNA-binding transcription factor)
- SPOM_SPBC1683.02 (adenine/adenosine deaminase family protein)
- SPOM_SPBC16G5.17 (transcription factor)
- SPOM_SPBC1709.16C (aromatic ring-opening dioxygenase)
- SPOM_SPBC1773.12 (transcription factor)
- SPOM_SPBC1773.16C (transcription factor)
- SPOM_SPBC18H10.09
- SPOM_SPBC32F12.07C (MARCH family ubiquitin-protein ligase E3)
- SPOM_SPBC530.11C (transcription factor)
- SPOM_SPBC56F2.05C (transcription factor)
- SPOM_SPCC18.03 (shuttle craft like transcriptional regulator)
- SPOM_SPCC320.03 (transcription factor)
- SPOM_SPCC417.09C (transcription factor)
- SPOM_SPCC4G3.12C (ubiquitin-protein ligase E3)
- SPOM_SPCC757.04 (transcription factor)
- SPOM_SPCC777.02 (transcription factor)
- SPOM_SPCC965.10 (transcription factor)
- SPOM_SPCC965.14C (cytosine deaminase)
- spt4 (DSIF transcription elongation factor complex subunit Spt4)
- ssl1 (transcription factor TFIIH complex subunit Ssl1)
- ssr1 (SWI/SNF and RSC complex subunit Ssr1)
- ssr2 (SWI/SNF and RSC complex subunit Ssr2)
- sws1 (SWIM domain-containing Srs2-interacting protein 1)
- tad2 (tRNA specific adenosine-34 deaminase subunit Tad2)
- tfs1 (transcription elongation factor Tfs1)
- thi1 (DNA-binding transcription factor Thi1)
- thi5 (DNA-binding transcription factor Thi5)
- tim15 (TIM23 translocase complex subunit Tim15)
- tlh1 (RecQ type DNA helicase)
- tlh2 (RecQ type DNA helicase Tlh1)
- tms1 (hexitol dehydrogenase)
- toe1 (protein toe1)
- toe2 (protein toe2)
- toe3 (transcription factor)
- toe4 (transcription factor)
- ubp10 (ubiquitin C-terminal hydrolase Ubp10)
- ubp14 (ubiquitin hydrolase Ubp14)
- ubp7 (ubiquitin hydrolase Ubp7)
- ubp8 (SAGA complex ubiquitin Ubp8)
- ubr1 (N-end-recognizing protein, UBR ubiquitin-protein ligase E3 Ubr1)
- ubr11 (ubiquitin-protein ligase E3 Ubr11)
- upf1 (ATP-dependent RNA helicase Upf1)
- usp103 (U1 snRNP-associated protein Usp103)
- wbp4 (WW domain-binding protein 4)
- yta12 (m-AAA protease Yta12)
- zas1 (transcription regulator Zas1)
- zpr1

Genes annotated directly: enables, ISS (5):
- cpp1 (protein farnesyltransferase beta subunit Cpp1)
- cwg2 (geranylgeranyltransferase type 1 beta subunit Cwg2)
- cym1 (metalloendopeptidase)
- hem2 (porphobilinogen synthase Hem2)
- ptb1 (geranylgeranyltransferase type 2 beta subunit Ptb1)

Genes annotated directly: enables, IEA; IBA (10):
- gud1 (guanine deaminase)
- hot13 (protein TIM chaperone)
- sfb3 (COPII-coated vesicle-associated protein Sfb3)
- fmd3 (glutathione-dependent formaldehyde dehydrogenase)
- rps29 (40S ribosomal protein uS14)
- sec24 (coincidence detector Sec24/Sfb2 subunit)
- rpb10 (DNA-directed RNA polymerase subunit Rpb10)
- fmd1 (glutathione-dependent formaldehyde dehydrogenase)
- hot15 (protein TIM chaperone)
- fba1 (fructose-bisphosphate aldolase Fba1)

GO term: zinc ion binding
Binding to a zinc ion (Zn).
Identifier: GO:0008270
Synonyms: zinc binding; Zn binding
Parent terms: is a transition metal ion binding
